lysosomal membrane
Xenopus laevis, Gene Ontology annotations

The lipid bilayer surrounding the lysosome and separating its contents from the cell cytoplasm.

Identifier: GO:0005765
Synonyms: lysosome membrane
Parent terms: is a lytic vacuole membrane; part of lysosome
Child terms with annotated genes: endolysosome membrane (1); cytoplasmic side of lysosomal membrane (2); cytolytic granule membrane (2); autolysosome membrane (4)
Aspect: cellular component
Evidence codes: IEA electronic annotation; ISS sequence or structural similarity

Genes annotated directly (7):
- lamtor3l.L (late endosomal/lysosomal adaptor, MAPK and MTOR activator 3 like L homeolog): is active in, ISS
- meak7.L (MTOR associated protein, eak-7 homolog L homeolog): located in, ISS
- lamtor3.L (late endosomal/lysosomal adaptor, MAPK and MTOR activator 3 L homeolog): is active in, ISS
- lamtor1.S (late endosomal/lysosomal adaptor, MAPK and MTOR activator 1 S homeolog): is active in, ISS | located in, IEA
- lamtor2.L (late endosomal/lysosomal adaptor, MAPK and MTOR activator 2 L homeolog): is active in, ISS | located in, IEA
- lamtor5.S (late endosomal/lysosomal adaptor, MAPK and MTOR activator 5 S homeolog): is active in, ISS
- lamtor2.S (late endosomal/lysosomal adaptor, MAPK and MTOR activator 2 S homeolog): is active in, ISS | located in, IEA

Genes annotated directly: located in, ISS; IEA (14):
- gpr137b.L (G protein-coupled receptor 137B L homeolog)
- slc15a4.L (solute carrier family 15 member 4 L homeolog)
- abhd6.S (abhydrolase domain containing 6 S homeolog)
- wdr24.L (WD repeat domain 24 L homeolog)
- lmbrd1.L (LMBR1 domain containing 1 L homeolog)
- tm6sf1.L (transmembrane 6 superfamily member 1 L homeolog)
- seh1l.S (SEH1 like nucleoporin S homeolog)
- abhd6.L (abhydrolase domain containing 6 L homeolog)
- slc49a4.L (solute carrier family 49 member 4 L homeolog)
- seh1l.L (SEH1 like nucleoporin L homeolog)
- lrrc8e.L (leucine rich repeat containing 8 VRAC subunit E L homeolog)
- slc38a7.L (solute carrier family 38 member 7 L homeolog)
- rnf152.L (ring finger protein 152 L homeolog)
- rnf152.S (ring finger protein 152 S homeolog)

Genes annotated directly: located in, IEA (150):
abca2.L abca5.L abcb6.L abcb9.L acp2.S ap5m1.L arl10b.L arl8b.L arl8b.S atp13a2.L atp6ap2.L atp6ap2.S borcs5.L borcs7.S borcs8.S bri3.L cd63.L cd63.S cdip1.L clcn3.L clcn3.S cln3.L ctns.L dram1.L flcn.S
fnip1.S fnip2.L fnip2.S gba1.L glmp.L glmp.S gpr137c.L gpr137c.S gpr143.L gpr143.S kcnk6.L kcnk6.S kics2.L kics2.S kxd1.L lamp1.L lamp1.S lamp2.L lamp2.S laptm4b.L laptm4b.S litaf.L litaf.S litafd.L litafd.S
lrrc8a.L lrrc8a.S lrrc8c.L lrrc8d.L lrrc8d.S m6pr.L mapkap1.L mapkap1.S marchf2.S marchf8.L marchf8.S mfsd1.L mfsd8.L mtor.L neu1.L p2rx4.L pip4p1.L pip4p1.S pip4p2.L pip4p2.S plekhm1.S plekhm2.S rab12.L rab12.S rab7a.L
rab7a.S rheb.L rheb.S rnf13.L rnf13.S rnf167.L rnf167.S rragc.S rragd.L rragd.S sar1a.L sar1a.S sar1b.L sec13.L sec13.S slc11a1.L slc11a2.L slc12a9.L slc15a4.S slc17a5.L slc17a5.S slc17a9.L slc17a9.S slc2a6.L slc30a2.L
slc30a2.S slc30a3.L slc30a4.L slc30a4.S slc36a4.L slc37a3.L slc38a9.L slc38a9.S slc39a14.L slc39a14.S slc46a3.L slc48a1.L slc48a1.S slc49a4.S slc66a1l.L slc66a1l.S sort1.S spag9.S spns1.L spns1.S sppl2b.S syt7.L tab2.L tab2.S tbc1d7.L
tmem106b.L tmem106b.S tmem192.L tmem45b.S tmem59.L tmem59.S tmem9b.L tmem9b.S tpcn1.L tpcn2.L trim23.L trim23.S tsc2.L tspan1.L tspan1.S vamp7.L vamp7.S vopp1.L vopp1.S vps16.S vps18.S vps33a.L vps33a.S vps33b.L vps41.S

Further genes annotated to more specific terms (4):
rab39b.S, rab30.L, rab39b.L, rab30.S
